Compound: PD139886
Species: Homo sapiens
Database: Probes & Drugs

Targets (6):
- RORC (RAR related orphan receptor C): biochemical pActivity 4.58
- ALDH1A1 (aldehyde dehydrogenase 1 family member A1): biochemical pActivity 4.35
- RBBP9 (RB binding protein 9, serine hydrolase): covalent; biochemical pActivity 5.92; cellular pActivity 5.92
- LMNA (lamin A/C): biochemical pActivity 7.65
- MAPT (microtubule associated protein tau): biochemical pActivity 4.8
- FBXO3 (F-box protein 3): biochemical pActivity 4.75
